UDP-glucose transmembrane transport
Danio rerio, Gene Ontology annotations

The process in which UDP-glucose is transported across a membrane.

Identifier: GO:0015786
Parent terms: is a pyrimidine nucleotide-sugar transmembrane transport
Aspect: biological process
Evidence codes: IEA electronic annotation

Genes annotated directly (1):
- slc35b1 (solute carrier family 35 member B1): involved in, IEA
